Organism: Rattus norvegicus
Source: Gene Ontology annotations
Aspect: molecular function
Evidence codes: IDA direct assay; IEA electronic annotation; ISO sequence orthology

Genes annotated directly (3):
- Npy1r: enables, IEA; ISO
- Npy2r: enables, IEA; ISO
- Npy5r: enables, IDA PMID:8824284; IEA; ISO

Genes annotated directly: enables, IEA (8):
Prokr2, Prlhr, Gpr83, Pgr15l, Npy4r, Prokr1, Qrfpr, Qrfprl

GO term: neuropeptide Y receptor activity
Combining with neuropeptide Y to initiate a change in cell activity.
Identifier: GO:0004983
Parent terms: is a neuropeptide receptor activity
Child terms with annotated genes: peptide YY receptor activity (4); pancreatic polypeptide receptor activity (3)
